Organism: Homo sapiens
Source: Harmonizome dataset Pathway Commons Protein-Protein Interactions
Set type: interacting protein
Association: protein-protein associations from low-throughput or high-throughput protein-protein interaction data
Measurement: association by data aggregation

Genes (943):
A2M, ABCE1, ABI1, ABR, ACACA, ACADS, ACAP2, ACOT11, ACSF2, ACTN4, ADAM10, ADGRF5, ADRM1, AFG3L2, AGK, AGPAT5, AHCTF1, AHNAK, AIDA, AIFM1, AKAP13, AKAP8, AKAP8L, AKT1S1, ALB,
ALPI, AMFR, ANAPC7, ANKFY1, ANKRD11, ANXA1, ANXA11, ANXA2, ANXA3, ANXA4, ANXA5, ANXA6, ANXA7, ANXA9, AP1G1, AP1M2, AP1S1, AP2A1, AP2A2, AP2B1, AP2M1, AP3B1, AP3D1, AP3M1, AP3S1,
APPL2, ARAF, ARAP1, ARAP2, ARAP3, ARCN1, ARF1, ARF4, ARF6, ARFGEF1, ARFGEF2, ARFRP1, ARHGAP1, ARHGAP11A, ARHGAP11B, ARHGAP12, ARHGAP15, ARHGAP17, ARHGAP18, ARHGAP19, ARHGAP20, ARHGAP22, ARHGAP23, ARHGAP24, ARHGAP25,
ARHGAP26, ARHGAP28, ARHGAP29, ARHGAP30, ARHGAP31, ARHGAP33, ARHGAP35, ARHGAP36, ARHGAP39, ARHGAP4, ARHGAP40, ARHGAP44, ARHGAP45, ARHGAP5, ARHGAP6, ARHGAP8, ARHGAP9, ARHGEF1, ARHGEF10L, ARHGEF11, ARHGEF12, ARHGEF16, ARHGEF17, ARHGEF18, ARHGEF2,
ARHGEF26, ARHGEF3, ARHGEF4, ARHGEF6, ARHGEF7, ARHGEF9, ARL1, ARL15, ARL2, ARL5A, ARL6IP1, ARL8A, ARL8B, ASAH1, ASPSCR1, ATAD3A, ATG3, ATG5, ATG7, ATM, ATP1A1, ATP2A2, ATP6V0C, ATP6V0D1, ATP6V1A,
ATP6V1B2, ATP6V1C1, ATP6V1C2, ATP6V1D, ATP6V1E1, ATP6V1G1, ATP6V1H, ATR, BAG3, BAIAP2, BAZ1A, BAZ1B, BCAP29, BCAP31, BCCIP, BCR, BET1, BIN1, BLOC1S1, BLOC1S2, BLOC1S4, BLOC1S5, BLOC1S6, BNIP1, CAB39,
CACYBP, CAD, CADPS2, CALM1, CALR, CANX, CASK, CCDC47, CCDC50, CCDC9, CCND1, CCT2, CCT3, CCT4, CCT5, CCT6A, CCT7, CCT8, CDC23, CDC42, CDC42BPB, CDC42BPG, CDC42SE2, CDC5L, CDIPT,
CDK1, CDK11A, CDK4, CDK5, CEBPZ, CENPV, CFL1, CFTR, CHD3, CHD4, CHEK1, CHMP1A, CHMP1B, CHMP2A, CHMP5, CHMP6, CHN1, CHN2, CHP1, CIB1, CISD2, CKAP5, CLASP1, CLASP2, CLCN7,
CLN5, CLN6, CLPB, CLTA, CLTC, CNN2, CNNM3, CNPY3, COG3, COG4, COG5, COMMD3, COPB1, COPB2, COPE, COPG1, COPZ1, COQ8A, COXFA4, CPLX1, CPNE1, CPNE3, CPT1A, CSNK1A1, CSNK1D,
CSNK2A2, CTNNA1, CTNNB1, CTNND1, CTSA, CUX1, DCTN2, DCTN3, DDB1, DDX21, DDX41, DEPDC1B, DEPDC7, DGKK, DGKQ, DHCR7, DHX33, DHX9, DIAPH1, DIDO1, DLC1, DNM1L, DNM2, DNMBP, DOCK1,
DOCK5, DOCK6, DOCK8, DOP1B, DPM1, DST, DTNBP1, DUSP3, DYNC1H1, DYNC1I2, DYNC1LI1, DYNC1LI2, DYNLL1, DYNLRB1, E2F3, ECSIT, ECT2, EEF1A1, EFTUD2, EGFR, EHD1, EHD4, EIF2B1, EIF2B2, EIF2B3,
EIF2B4, EIF2B5, EIF2D, ELMO3, ENOX2, EPB41L2, EPB41L5, EPHA2, EPHB2, EPS8, EPS8L2, EPS8L3, ERBB3, ERBIN, ERGIC1, ERGIC2, ERGIC3, ERLIN1, ERLIN2, EXOC1, EXOC2, EXOC3, EXOC4, EXOC5, EXOC6,
EXOC7, EXOC8, EXPH5, FAM13A, FAM13B, FANCI, FASN, FERMT1, FGD1, FGD2, FGD3, FGD4, FIG4, FLII, FLNB, FLOT1, FNBP1L, FRMPD3, GAA, GADD45GIP1, GALC, GAPVD1, GBA1, GBF1, GCN1,
GDI2, GIGYF2, GLUD1, GLYR1, GM2A, GMIP, GNA11, GNAI1, GNAI2, GNAI3, GNAQ, GNAS, GNB1, GOLGA7, GOLIM4, GOLPH3, GOLPH3L, GOLT1B, GOPC, GOSR1, GOSR2, GPAM, GPD2, GPRC5A, GRB2,
GRIPAP1, GRTP1, GSK3B, GTPBP1, GTPBP2, HACL2, HADHA, HAUS1, HAUS3, HAUS5, HAX1, HCFC1, HELLS, HGS, HIP1, HIP1R, HLA-B, HLA-C, HLTF, HNRNPU, HOOK1, HOOK2, HSPA1B, HSPA5, HSPA6,
HSPA9, HTT, ILK, ILKAP, IMMT, IMPA1, INPP5B, INTS3, INTS5, INTS6, IPCEF1, IQGAP1, IQGAP2, IQGAP3, IQSEC1, IRAK1, IRAK2, IRF9, IRS4, IST1, ITGB1, ITPK1, ITSN1, JAK1, KALRN,
KAT2A, KDM1A, KHDRBS1, KIF11, KIF1A, KIF20B, KIF2A, KIF4A, KIF5B, KIF5C, KIFC1, KLC1, KLC2, KLC4, KNTC1, KRT1, KRT14, KRT9, L3MBTL3, LAMP1, LAMP2, LAMTOR3, LANCL1, LBR, LEMD3,
LGMN, LGR5, LIMS1, LIMS2, LIN7C, LMNA, LMO7, LONP1, LPCAT1, LRBA, LRCH4, LRP10, LRPPRC, LSG1, LYN, MAD2L1, MAGED1, MAP1S, MAP2K2, MAP2K3, MAP2K4, MAPK1, MAPK13, MAPK14, MAPK3,
MAPK7, MAPK8, MAPK8IP3, MAPKAPK2, MAPKAPK3, MAPRE1, MARK2, MATR3, MCF2, MCF2L, MCM2, MOB1B, MON2, MOSPD2, MSH2, MSH6, MTOR, MVB12A, MVP, MYBBP1A, MYH9, MYO1B, MYO1C, MYO6, MYO7B,
MYO9B, MYOF, NAAA, NAGLU, NAPA, NAPG, NAT10, NCAPG, NCSTN, NDUFS1, NDUFS3, NEDD1, NEK6, NEK9, NET1, NEU1, NF1, NF2, NGEF, NIBAN2, NKIRAS2, NOC2L, NOLC1, NOTCH3, NPLOC4,
NRAS, NRBP1, NSF, NSMCE3, NUCLEOLIN, NUDC, NUMA1, NUP205, NUP50, NUP93, NUP98, OBSCN, OCRL, OPHN1, OSBP, OSBPL10, OSBPL11, OSBPL3, OSBPL8, OXSR1, PACSIN2, PARP1, PARVA, PARVB, PCLO,
PCTP, PCYOX1, PDCD4, PDCD6, PDCD6IP, PDS5A, PDS5B, PDZD8, PFKP, PGAM5, PGAP1, PHB1, PHB2, PHLDA2, PHLDA3, PICK1, PIK3C2B, PIK3R1, PIK3R2, PIK3R4, PIN1, PINK1, PITPNA, PITPNB, PITPNM1,
PJA1, PKN2, PLA2G4A, PLA2G4B, PLEC, PLEK2, PLEKHA1, PLEKHA2, PLEKHA5, PLEKHA7, PLEKHF2, PLEKHG2, PLEKHG3, PLEKHG5, PLEKHH1, PLIN3, PLS1, PMF1, PMM1, PNKD, POLG, POLR2B, PPM1A, PPM1B, PPP1CA,
PPP1CB, PPP1R7, PPP1R9B, PPP2CA, PPP2R1B, PPP2R2A, PPP3CB, PPP4R3A, PPP5C, PPT1, PRAF2, PRKAA1, PRKAB1, PRKAG1, PRKAR2A, PRKCD, PRKDC, PRKN, PSAP, PSEN1, PTK2, PTK2B, PTP4A1, PTPN1, PTPN6,
PTPN9, RAB10, RAB11B, RAB13, RAB14, RAB17, RAB18, RAB19, RAB1A, RAB1B, RAB20, RAB21, RAB23, RAB25, RAB2A, RAB33B, RAB35, RAB3GAP1, RAB3GAP2, RAB43, RAB5A, RAB5B, RAB5C, RAB6A, RAB7A,
RAB8A, RAB9A, RABAC1, RABEP1, RABL2A, RABL3, RABL6, RAC1, RACGAP1, RACK1, RAF1, RALA, RALB, RALBP1, RAN, RANBP1, RANBP17, RANGAP1, RAP1A, RAP1GDS1, RAP2B, RAPGEF4, RASGRF2, RASL11A, RB1,
RBBP7, RBSN, RBX1, REPS1, RFC1, RHEB, RHOA, RHOF, RHOG, RHOT2, RIC8A, RIF1, RIMS1, RIN1, RINT1, RMND1, ROCK1, RPS27A, RPS27L, RPS3, RPS6KA1, RPS6KA3, RPS6KA4, RPS6KA5, RRAS,
RRAS2, RSF1, RSU1, RTN3, RUFY1, SACM1L, SAR1A, SCAMP1, SCAMP2, SCAMP3, SCAMP4, SCARB2, SCD, SCFD1, SCFD2, SCO2, SCP2, SCYL1, SDF4, SEC22B, SEC23A, SEC31A, SEC61A1, SEC61B, SEC61G,
SEL1L, SELENBP1, SEPTIN10, SEPTIN11, SEPTIN14, SEPTIN2, SEPTIN7, SEPTIN8, SEPTIN9, SFMBT1, SFT2D2, SFT2D3, SGK3, SH2D3A, SH3BP1, SH3GL2, SH3GLB1, SH3GLB2, SHB, SHD, SHOC2, SIGMAR1, SKP1, SLC16A3, SLC25A10,
SLC25A3, SLC25A33, SLC25A4, SLC25A5, SLC25A6, SLC27A4, SLC2A1, SLC30A9, SMAD2, SMAD4, SMARCA1, SMC1A, SMC2, SMC3, SMC4, SMPD4, SNAP23, SNAP29, SNAPIN, SNF8, SNPH, SNRNP200, SNTB2, SNX1, SNX12,
SNX13, SNX14, SNX15, SNX17, SNX2, SNX27, SNX3, SNX4, SNX5, SNX6, SNX7, SNX8, SNX9, SOS1, SOS2, SP1, SPC25, SPECC1L, SPTBN1, SRGAP1, SRGAP2, SRGAP3, SSR1, STAG1, STAM,
STAMBPL1, STARD10, STARD13, STARD5, STARD7, STARD8, STAT1, STAT3, STAT5A, STAT5B, STAT6, STEAP3, STK38, STK39, STOML2, STT3A, STUB1, STX12, STX16, STX17, STX18, STX3, STX4, STX5, STX7,
STXBP2, STXBP3, SUN2, SWAP70, SYDE1, SYDE2, SYK, SYNE2, SYNJ2BP, TAGAP, TAGLN2, TAOK1, TAOK3, TAP1, TAP2, TARDBP, TBC1D1, TBC1D10B, TBC1D15, TBC1D17, TBC1D4, TBC1D9B, TCERG1, TCF7L2, TCP1,
TEC, TECR, TELO2, TFRC, TGFBRAP1, TIAM1, TIAM2, TIMM50, TJP1, TJP2, TLN1, TLN2, TM9SF1, TMED1, TMED10, TMEM33, TNFAIP8, TNK1, TNXB, TOM1, TOMM70, TP53BP2, TPX2, TRABD, TRAFD1,
TRAK1, TRAPPC3, TRAPPC4, TRAPPC5, TRIM23, TRIM24, TRIM28, TRIM32, TRIO, TRIP10, TRRAP, TSC1, TSG101, TTC19, TTI1, TUBGCP2, TXLNA, TXLNG, UBA52, UBC, UBD, UCHL3, UHRF1, ULK3, UNC93B1,
URGCP, USE1, USH1C, USO1, USP8, USP9X, VAC14, VAMP3, VAMP7, VAMP8, VAPA, VAPB, VASP, VAV1, VAV2, VAV3, VIPAS39, VKORC1, VPS11, VPS16, VPS18, VPS25, VPS26A, VPS28, VPS29,
VPS33A, VPS33B, VPS35, VPS36, VPS37B, VPS39, VPS45, VPS4A, VPS4B, VPS51, VPS52, VRK1, VTA1, VTI1A, WASF2, WASH2P, WASHC2A, WASHC4, WASHC5, WASL, WDFY1, WDFY3, WDR6, WLS, WRN,
XPO4, XPO7, XPOT, XRCC5, XRCC6, YIF1A, YKT6, YTHDC2, ZBED4, ZC3H11A, ZFPL1, ZFYVE1, ZNF148, ZNF300, ZNF568, ZW10, ZWILCH, ZWINT

Gene set: RHOT1
ras homolog family member T1.  (NCBI Entrez Gene Database, 55288)
Link: http://www.ncbi.nlm.nih.gov/gene/55288
